SPI1 (Spi-1 proto-oncogene)
Homo sapiens, ChEA3 tissue library, heart

Content: genes co-expressed with the factor in samples of this tissue

Co-expressed genes (300):
HCK, C3AR1, FOLR2, NCF2, S100A9, C1QB, ARHGAP30, TYROBP, FGR, CCR1, ITGAM, PARVG, CD14, TMEM176B, MYO1F, FCN1, RASGRP4, FGD3, CD53, ARHGAP9, FCER1G, MYO1G, CD163, SLC15A3, LAPTM5,
HLA-DRB1, JAML, GNA15, C1QC, CD300LF, SLC49A3, GRIN2C, C1QA, FCGR3A, BATF, CRACDL, ALOX5, RNF130, ACADVL, CST7, CLEC10A, CD79B, PILRA, IL18RAP, C1orf162, MARCO, LAIR1, VSIG4, AQP9, MPP1,
DPEP2, SNCG, HAVCR2, LRRC25, CXCR1, AIF1, TIPE2, HCST, TREM2, VAV1, NCF4, ABI3, SIGLEC1, CLEC4G, FGD2, MAPKAPK3, LILRB5, CSF1R, SELP, UQCRC1, A2M, IFI27, IFI30, ITGB4, SEPTIN4,
MS4A4A, MTIF3, SPMIP6, ACKR1, MTMR14, PMVK, SIGLEC5, CFP, GFAP, SLAMF8, ANXA11, SPTBN4, NMNAT3, P2RX5, FABP4, LY86, CD4, MAPKAPK2, GPX3, RIN3, KIF1C, TNFSF12, PPP1R12C, RASAL3, LYVE1,
PDE2A, BOLA3, MSR1, RP11-343C2.11, CCDC69, REM1, CD3E, MAP7D1, MRPL53, CD81, MRPS15, IL34, IRF5, RNASE1, S100A12, MCEMP1, APOL3, COX7A1, CES1, PRSS36, FES, CD300LB, CCDC159, ETFDH, UBE2M,
PARD6A, GMPR, HSPA12B, ACTN2, AIFM1, UQCR10, CRHR2, MYL2, GIMAP5, LRRC23, AOAH, FPR3, CTSB, CD247, TMEM176A, MAEL, MINDY1, SLC4A3, THEMIS2, PDK2, PPP1R3F, IL15RA, CTSF, KIF19, TRIP10,
S1PR4, TLE5, ETFB, SIGLEC7, NPL, BCL2A1, DOK2, CCL13, IGHA1, GALNT18, DHRS7C, CCL23, PROK2, ECSIT, RAP1A, ZNF622, ACP5, BLVRA, SERPINB1, POMGNT1, TRIM63, ECH1, TBXAS1, SLC25A3, INPP5D,
MYH14, ANGPTL5, TACO1, SCN1B, IL20RA, DHRS12, ABCC8, SELPLG, CHRDL1, PAM, RAD23A, MOB3C, CHRD, IGKV2-28, TNFSF13, EIF1, STX4, SEMA3G, ITGA7, NOD2, SHLD1, MIR1199, KAT5, FXR2, SOD3,
CCDC61, MAFB, PTAFR, SLC17A7, DGLUCY, ZMYND15, COX7A2, YBX3, TMEM53, ARHGAP25, PSEN2, IGHV3-7, NUBP1, BECN1, IL2RG, IGLV2-14, GET3, FPR1, RASGRP2, PLA2G2A, FAM149A, SLC25A12, MAOB, FAM81B, IGLV2-8,
FLT3LG, RILPL1, HLA-DRB3, PNPLA4, RP11-793H13.10, CD209, IGLV2-11, HP, ITPK1, DCAF6, PSME1, ZBTB47, PMF1-BGLAP, CNTN2, PSAP, STAB1, BST2, ACO2, PHYHIP, CD52, GLT1D1, SIRT2, AQP7P2, ASIP, SPAG7,
UBE2F, GTF3C6, IL1RN, CCN5, P2RY2, RAB3IL1, LCP2, TNNT2, OCEL1, NPM2, IL2RB, PRDX5, SYNDIG1, STARD8, TAFAZZIN, MAP3K3, ULK3, ZFYVE21, MAT2B, CPQ, CXCR2, MBD2, PIK3R5, NDUFA3, DECR1,
RNASE6, RGS6, GGTA1P, ALOX15B, ESRRA, RAMP1, PYCR2, ADORA3, MRPS22, GFRA3, IGHV5-51, NFKBIA, BATF2, ARHGAP4, NRROS, WDTC1, NLRP3, PACSIN3, IGKV1-33, VDAC3, SLCO2B1, GSN, ZNF34, TMEM150B, C8G
